Set: ectomesenchyme
Species: Danio rerio
Database: FishEnrichr library Phenotype GeneRIF Predicted zscore
Set type: genes predicted for the term from their co-expression with genes already linked to it

Genes (126):
actl6a, acvr1l, akap12b, alcamb, apela, asb11, aurka, bmp2b, bmp7a, bms1, brd2a, cart4, ccnd1, cdc25b, cdc6, cdt1, cdx4, cfdp1, chd7, cnot8, ctcf, ctnna1, ctnnb2, cxcr4a, cyp26a1,
ddx27, ddx39ab, ddx46, desi2, dhx16, dkc1, dtl, dvl2, efnb2b, elavl1a, elovl7b, esco2, etv4, etv5b, eve1, ezh2, fbl, fgf3, fgf8a, foxa3, foxd3, foxi1, fzd7b, gar1, gbx1,
gdf3, grhl3, gsc, gspt1l, has2, hcfc1a, hdac1, her1, her5, her7, hes3, hes6, hspb1, id1, irx7, lft1, lft2, mapk14a, med24, med27, metap2b, mtrex, mych, nanog, ncapd2,
ncaph, nipblb, nog1, noto, nucleolin, otx2a, pak4, pnn, pnrc2, pou5f3, prim1, pwp2h, rac1a, racgap1, rad21a, rarab, rbmx, ror2, rrm2, ruvbl2, ryk, sae1, sall4, sfrp1a, slc43a1a,
smad5, smarca4a, smarcc1a, smo, snai1a, snu13b, snw1, sox11b, sox3, sox32, sp1, ssrp1a, stm, tbx16, tbxta, tdgf1, tnpo2a, tp53, ttk, uhrf1, vangl2, vgll4l, vox, vrtn, wnt11,
wnt8a
